UBXN6 (Homo sapiens): relations recorded in MSigDB transcription factor motif sets

UBXN6 has its expression controlled by ARNT; MAX; MYC.